# peroxisome organization

Organism: Gallus gallus
Source: Gene Ontology annotations
Aspect: biological process
Evidence codes: IBA biological aspect of ancestor; IEA electronic annotation

A process that is carried out at the cellular level which results in the assembly, arrangement of constituent parts, or disassembly of a peroxisome. A peroxisome is a small, membrane-bounded organelle that uses dioxygen (O2) to oxidize organic molecules.

Genes annotated directly (4):
- ABCD2 (ATP binding cassette subfamily D member 2): involved in, IBA
- ABCD4 (ATP binding cassette subfamily D member 4): involved in, IBA
- PEX12 (peroxisomal biogenesis factor 12): involved in, IBA; IEA
- PEX16 (peroxisomal biogenesis factor 16): involved in, IBA; IEA

Genes annotated directly: involved in, IEA (9):
- PEX1 (peroxisomal biogenesis factor 1)
- PEX11B (peroxisomal biogenesis factor 11 beta)
- PEX11A (peroxisomal biogenesis factor 11 alpha)
- PEX10 (peroxisomal biogenesis factor 10)
- LOC107049500 (peroxisomal biogenesis factor 19-like)
- PEX2 (peroxisomal biogenesis factor 2)
- PEX7 (peroxisomal biogenesis factor 7)
- PEX3 (peroxisomal biogenesis factor 3)
- PEX6 (peroxisomal biogenesis factor 6)

Further genes annotated to more specific terms (12):
ACOT8, DNM1L, FIS1, LONP2, OPA1, PEX13, PEX14, PEX26, PEX5, PEX5L, RAB8B, SEC16B

Identifier: GO:0007031
Synonyms: peroxisome organisation
Parent terms: is a organelle organization
Child terms with annotated genes: peroxisome membrane biogenesis (1); peroxisome fission (8); ER-dependent peroxisome organization (2); protein localization to peroxisome (15)
